Organism: Rattus norvegicus
Source: Gene Ontology annotations
Aspect: cellular component
Evidence codes: IBA biological aspect of ancestor; IDA direct assay; IEA electronic annotation; ISO sequence orthology; ISS sequence or structural similarity

Genes annotated directly (7):
- Nucleolin (nucleolin multifunctional protein): located in, IDA PMID:6206987
- Sumo1 (small ubiquitin-like modifier 1): located in, IDA PMID:17587596
- Taf1c (TATA-box binding protein associated factor, RNA polymerase 1 subunit C): is active in, IBA | located in, IEA; ISO
- Top1 (DNA topoisomerase I): located in, IDA PMID:17587596; IEA; ISO
- Ube2i (ubiquitin-conjugating enzyme E2I): located in, IDA PMID:17587596
- Ubtf (upstream binding transcription factor): located in, IDA PMID:17587596; IEA; ISO
- Utp15 (UTP15, small subunit processome component): located in, ISS; IEA; ISO

Genes annotated directly: located in, ISO (79):
- Klf6 (KLF transcription factor 6)
- Esrra (estrogen related receptor, alpha)
- LOC134480302 (large ribosomal subunit protein eL21-like)
- Rpl21l3 (ribosomal protein L21 like 3)
- LOC134484045 (large ribosomal subunit protein eL21-like)
- LOC134480579 (large ribosomal subunit protein eL21-like)
- Plrg1 (pleiotropic regulator 1)
- Ip6k2 (inositol hexakisphosphate kinase 2)
- Taf4b (TATA-box binding protein associated factor 4b)
- Smarcb1 (SWI/SNF related BAF chromatin remodeling complex subunit B1)
- Smad7 (SMAD family member 7)
- Apex2 (apurinic/apyrimidinic endodeoxyribonuclease 2)
- LOC134484054 (large ribosomal subunit protein eL21)
- Wdr33 (WD repeat domain 33)
- Rpl21l2 (ribosomal protein L21 like 2)
- LOC108350082 (60S ribosomal protein L21 pseudogene)
- Nfic (nuclear factor I/C)
- Nolc1 (nucleolar and coiled-body phosphoprotein 1)
- Cdk7 (cyclin-dependent kinase 7)
- LOC134485599 (large ribosomal subunit protein eL21-like)
- Heatr1 (HEAT repeat containing 1)
- LOC134485939 (large ribosomal subunit protein eL21-like)
- Polr1a (RNA polymerase I subunit A)
- Cntnap5bl1 (contactin associated protein family member 5B like 1)
- Ttf1 (transcription termination factor 1)
- Thyn1 (thymocyte nuclear protein 1)
- Nr4a1 (nuclear receptor subfamily 4, group A, member 1)
- Stag2 (STAG2 cohesin complex component)
- Fbl (fibrillarin rRNA 2'-O-methyltransferase)
- Smug1 (single-strand-selective monofunctional uracil-DNA glycosylase 1)
- LOC120103572 (60S ribosomal protein L21-like)
- Utp4 (UTP4 small subunit processome component)
- Chchd1 (coiled-coil-helix-coiled-coil-helix domain containing 1)
- LOC134485591 (large ribosomal subunit protein eL21-like)
- Yy1 (YY1 transcription factor)
- Polr1f (RNA polymerase I subunit F)
- Eef1d (eukaryotic translation elongation factor 1 delta)
- Nfib (nuclear factor I/B)
- LOC134486414 (large ribosomal subunit protein eL21)
- Polr1h (RNA polymerase I subunit H)
- Foxa1 (forkhead box A1)
- LOC134486654 (large ribosomal subunit protein eL21-like)
- LOC134480185 (large ribosomal subunit protein eL21-like)
- Casp6 (caspase 6)
- Eif3l (eukaryotic translation initiation factor 3, subunit L)
- LOC120099964 (60S ribosomal protein L21-like)
- Leo1 (LEO1 component of Paf1/RNA polymerase II complex)
- Rnmt (RNA (guanine-7-) methyltransferase)
- Polr1c (RNA polymerase I and III subunit C)
- Btbd10 (BTB domain containing 10)
- Pspc1 (paraspeckle component 1)
- Ube2n (ubiquitin-conjugating enzyme E2N)
- Rpl21l6 (ribosomal protein L21 like 6)
- Trim41 (tripartite motif-containing 41)
- Polr1b (RNA polymerase I subunit B)
- Rpl21 (ribosomal protein L21)
- LOC102550668 (60S ribosomal protein L21-like)
- Dkc1 (dyskerin pseudouridine synthase 1)
- Nhej1 (nonhomologous end-joining factor 1)
- Coil (coilin)
- Rpl21l1 (ribosomal protein L21 like 1)
- Fkbp6 (FKBP prolyl isomerase family member 6)
- Kdm4a (lysine demethylase 4A)
- LOC134484062 (large ribosomal subunit protein eL21-like)
- Zfp112 (zinc finger protein 112)
- LOC134480273 (large ribosomal subunit protein eL21-like)
- Gar1 (GAR1 ribonucleoprotein)
- Dcaf1 (DDB1 and CUL4 associated factor 1)
- Tax1bp3 (Tax1 binding protein 3)
- Atf6 (activating transcription factor 6)
- LOC134480843 (large ribosomal subunit protein eL21-like)
- Pak6 (p21 (RAC1) activated kinase 6)
- Cntnap5b (contactin associated protein family member 5B)
- Camk4 (calcium/calmodulin-dependent protein kinase IV)
- Csnk2b (casein kinase 2 beta)
- Cntnap5c (contactin associated protein-like 5C)
- Polr2k (RNA polymerase II, I and III subunit K)
- Deaf1 (DEAF1 transcription factor)
- Smarca4 (SWI/SNF related BAF chromatin remodeling complex subunit ATPase 4)

Genes annotated directly: located in, IEA; ISO (46):
Sesn1, Rae1, Nop53, Zfp385b, Parp1, Polr2f, Paf1, Mus81, Bnc2, Wdr43, Sap30l, Mettl5, Traf4, Nono, Ino80c, Ip6k1, Tcof1, Cemip, En2, Cdca7l, Akna, Kmt5b, Mllt1, Fbll1, Polr1e,
Gtf3c3, Polr1g, Nop56, Zfp174, Exosc8, Nuak1, Ppara, Rgs22, Dsn1, Tiam2, Urb1, Bcl9l, Nop58, Foxj2, Nfkbie, Usp44, Aff4, Orc6, Stox1, Depdc1, Smarca5

GO term: fibrillar center
A structure found most metazoan nucleoli, but not usually found in lower eukaryotes; surrounded by the dense fibrillar component; the zone of transcription from multiple copies of the pre-rRNA genes is in the border region between these two structures.
Identifier: GO:0001650
Synonyms: fibrillar centre
Parent terms: is a cellular anatomical structure; part of nucleolus
